Eimeria tenella: curated Gene Ontology annotations
Source: UniProt-GOA
Evidence codes: EXP inferred from experiment; IDA direct assay; ISS sequence or structural similarity

cGMP binding (molecular function, GO:0030553)
- PKG (cGMP-dependent protein kinase): enables, IDA PMID:11897122

cGMP-dependent protein kinase activity (molecular function, GO:0004692)
- PKG: enables, IDA PMID:11897122

mannitol-1-phosphatase activity (molecular function, GO:0050084)
- O43980 (Mannitol-1-phosphatase): enables, IDA PMID:9461622

protein serine kinase activity (molecular function, GO:0106310)
- PKG: enables, EXP PMID:11914085; enables, EXP PMID:11834729; enables, EXP PMID:11897122

cytoplasm (cellular component, GO:0005737)
- RPL5 (Large ribosomal subunit protein uL18): located in, ISS

nucleus (cellular component, GO:0005634)
- RPL5: located in, ISS

mannitol biosynthetic process (biological process, GO:0019593)
- O43980: involved in, IDA PMID:9461622

protein phosphorylation (biological process, GO:0006468)
- PKG: involved in, IDA PMID:11897122
